GO term: hemi-methylated DNA-binding
Species: Bos taurus
Database: Gene Ontology annotations
Description: Binding to double-stranded hemi-methylated DNA at replication foci (one strand methylated, while the other strand is unmethylated). Methylation of cytosine or adenine in DNA is an important mechanism for establishing stable heritable epigenetic marks.
Identifier: GO:0044729
Synonyms: double-stranded hemi-methylated DNA binding
Parent terms: is a double-stranded DNA binding
Aspect: molecular function
Evidence codes: IEA electronic annotation; ISS sequence or structural similarity

Genes annotated directly (4):
- CDCA7 (cell division cycle associated 7): enables, IEA
- EGR1 (early growth response 1): enables, ISS
- UHRF1 (ubiquitin like with PHD and ring finger domains 1): enables, ISS
- WT1 (WT1 transcription factor): enables, IEA
